Organism: Homo sapiens
Source: Harmonizome dataset CCLE Cell Line Gene Mutation Profiles
Set type: cell line
Association: gene-cell line associations by mutation of gene in cell line
Measurement: gene mutation by hybrid capture sequencing

Genes (164):
CHD8, MAP3K6, ADAM28, NR2F1, TPPP, ADAMTS2, TNIK, TG, KLK3, NEK3, GRIN2A, TNN, MAF, TRPS1, VEGFC, ADAM17, PIK3C2G, CIITA, ASTN1, TFPT, ITPR2, SOX10, TTN, PXDN, NPR1,
SLC45A3, STAC2, STAT1, RGS22, LRP2, MYB, YES1, CXCL12, NRAS, ALPK2, ADAMTS18, BTK, EDN1, APC, RASGRF1, NF1, BCL3, TNFRSF11B, CNTN5, CHIC2, NTRK1, ANAPC5, CSMD3, BRD2, TCL6,
LRRC7, GHR, CACNB2, TOX, MAP3K5, MYH1, HRAS, PIK3CG, PTPRC, MAP4K4, YAP1, CDH2, ASPH, KLK7, PRKCH, FGFR3, NCAM1, BTG1, RET, ADGRB3, GRIA3, CDK11B, PDGFRB, RARG, ITIH6,
ADAMTS20, GUCY2C, INSR, NUAK1, NONO, PKN1, TRPM6, PDE4DIP, PRKDC, RECQL4, MAP3K1, AURKC, NCOA3, CPAMD8, TGS1, NUP214, BRD4, IL1RN, TENM1, CREB3L2, RANBP17, MYCN, STARD3, AAK1, ARHGAP29,
DST, DLL4, MYLK, FBN1, AKAP9, PTPN22, ADAM18, MCM3AP-AS1, SORL1, MAP2K5, RIMS2, UNC13C, RPS6KL1, MAML3, MAP3K7, TLR7, PAX3, HDAC6, ADGRG4, PRKACA, SPEG, MLH1, LMTK3, DPYD, LATS2,
FLT1, MAPKBP1, NR1H2, HNF1A, DDR1, NFATC1, DYRK1A, CDC42BPG, LIF, TLK1, POU2AF1, MYT1, CLTCL1, FLI1, KALRN, PI4K2B, CCNT1, CEP43, ILK, MCF2, COL14A1, SEPTIN6, PDGFRA, F8, MASTL,
KSR2, MAP3K4, GATA2, NR3C1, EPHA8, CDK7, OR2L13, FN1, MAML2, ROBO2, PPP1R3A, NLRP3, ERN2, TMEM123

Set: MELJUSO
Human melanoma, established from the primary tumor of a 58-year-old woman with melanoma in 1977. (BRENDA Tissue and Enzyme Source Ontology, BTO_0001588)
